Organism: Homo sapiens
Source: Harmonizome dataset COSMIC Cell Line Gene CNV Profiles
Set type: cell line
Association: gene-cell line associations by copy number variation of gene across cell lines
Measurement: copy number variation by microarray

High copy number (396):
KLHL11, ACLY, KLHL10, KRT35, KRT19, KRT36, MIR5090, SPDYE2B, GIT1, NT5C3B, MIR4467, C17orf78, TP53I13, POLR2J, KRT32, POLR2J3, ABHD15, KRT13, LRWD1, POLR2J2, FKBP10, KRT15, KRT9, KRT14, RASA4B,
SSH2, EIF1, LOC100505782, MIR4523, GAST, LOC100289561, CRYBA1, PRKRIP1, ORAI2, CORO6, ALKBH4, NUFIP2, KRT31, KRT37, ACACA, KRT16, ANKRD13B, KRT17, KRT38, HAP1, KRT42P, TADA2A, LOC100630923, P3H4, ZNHIT1,
KRTAP17-1, KRTAP9-4, MIR4653, KRTAP9-3, KRTAP9-2, KRTAP9-9, JUP, KRTAP9-8, PLOD3, NAT16, FIS1, KRTAP16-1, DUSP14, KRT34, AP1S1, KRTAP29-1, RASA4, MOGAT3, KRT33A, TAOK1, VGF, CLDN15, DDX52, HNF1B, MAGI2-AS3,
MAGI2-AS2, TRIM56, KRTAP9-7, SERPINE1, SYNRG, DLD, EPO, DPY19L2P2, TRIP6, PPP1R35, STAG3, UFSP1, MIR93, ATXN7L1, NYAP1, MEPCE, TAF6, THAP5, ZAN, LRCH4, MBLAC1, MCM7, TSC22D4, PMS2P1, AGFG2,
PCOLCE-AS1, NAMPT, MIR4658, TBC1D3, CASTOR3P, FBXL13, ACHE, MIR106B, MOSPD3, EPHB4, SPACDR, AP4M1, SAP25, ZCWPW1, ZSCAN21, SPDYE3, PUS7, GNB2, PCOLCE, PVRIG, TFR2, GIGYF1, GPC2, SRRT, FAM185A,
MUC17, MUC12, PNPLA8, MUC3B, MUC3A, ARMC10, RINT1, LDB3, LAMB1, LOC440434, MIR25, POP7, LAMB4, SRPK2, ACTL6B, EFCAB10, NRCAM, PILRB, PILRA, MIR548M, LAMTOR4, TRAPPC14, LRRC17, FBXO24, COPS6,
MYO18A, LHFPL3-AS1, GAL3ST4, CNPY4, SLC12A9, SYPL1, SEMA3C, ZNF3, LHFPL3-AS2, CDHR3, SLC26A3, GNAI1, GPR22, KMT2E, DNAJC2, ZKSCAN1, AZGP1, NAPEPLD, SLC26A5, MRPL45, SLC26A4, PSMC2, RELN, DNAJB9, PMPCB,
DUS4L, COG5, CBLL1, ORC5, RPL19P12, SOCS7, AZGP1P1, HBP1, SLC26A4-AS1, BCAP29, ZBED8L, TRIM4, ATP5MF-PTCD1, PTCD1, GNAT3, BUD31, ZNF655, SEMA3E, CYP3A7-CYP3A51P, CCDC71L, CPSF4, SEMA3A, TP53TG1, CYP3A5, ZSCAN25,
ZNF789, GPR179, CYP3A4, HGF, LINC02903, PPP1R3A, DMTF1, GJC3, TMEM243, ZKSCAN5, ZNF394, CYP3A7, OR2AE1, CYP3A43, LHFPL3, PIK3CG, CD36, ATP5MF, PRKAR2B, ARPC1B, MIR3666, ARPC1A, TMEM168, NPTX2, CLDN12,
SNORA21, LASP1, CROT, SRCIN1, ELAPOR2, PCLO, RPL23, SAMTOR, EIF3IP1, ZNF804B, MIR3609, DPY19L2P4, MYH16, PDAP1, LOC101409256, GTPBP10, TMEM130, SPMAP1, MIR4734, STEAP1, STEAP2, TEX47, LASP1NB, MIR4727, MIR4726,
ARHGAP23, EPOP, GPR85, TRRAP, MLLT6, LSMEM1, ABCB4, PIP4K2B, FOXP2, LRRC37A11P, BAIAP2L1, BRI3, KPNA7, PSMB3, CWC25, PCGF2, ABCB1, ZNF277, DBF4, CISD3, FBXO47, IFRD1, GRM3, SLC25A40, SMURF1,
RUNDC3B, MDFIC, KCND2, SRI, MGC72080, ASNS, LOC100131347, STEAP4, CACNA2D1, CDK14, ARL5C, OCM2, PLXDC1, ADAM22, AKAP9, FZD1, SAMD9L, SAMD9, PEX1, GATAD1, GNG11, SNORA67, ANKIB1, ANKRD7, RBM48,
RPL19, MGC16142, LOC100506136, NAA38, HEPACAM2, TFPI2, SEM1, CYP51A1, STAC2, CACNB1, BET1, LRRD1, ERVW-1, KRIT1, DYNC1I1, PDK4, ASB4, THRA, DLX5, FAM133B, DLX6, CASD1, PEG10, DLX6-AS1, TAC1,
COL1A2, TFEC, VPS50, MIR4652, PON2, SLC25A13, PON1, SDHAF3, PON3, TES, GNGT1, SGCE, CFTR, ST7-OT3, CTTNBP2, MIR653, CAV2, ASZ1, CDK6, MIR489, WNT2, CALCR, ST7-AS2, SNORD124, FBXL20,
CSF3, MED24, MED1, PPP1R9A, CAV1, PSMD3, ST7-OT4, ST7, ST7-AS1, MET, CAPZA2, GSDMA, LRRC3C, ORMDL3, GSDMB, CDK12, ZPBP2, NEUROD2, PPP1R1B, STARD3, TCAP, PNMT, GRB7, MIEN1, PGAP3,
ERBB2, MIR4728, IKZF3, SNORA25, SH2B2, MIR4285, SPDYE6, MYL10, KRTAP9-6, CUX1, KRT33B, COL26A1, MAGI2, LRRN3, IMMP2L, DOCK4, TECPR1, LMTK2, BHLHA15, SEMA3D, MIR591

Low copy number (4):
UGT2B28 ZNF595 ZNF718 ALG1L2

Gene set: OE33
